Spherocytosis, Hereditary
Homo sapiens, Comparative Toxicogenomics Database

Identifier: MESH:D013103

Marker or mechanism genes (5):
- CAD (carbamoyl-phosphate synthetase 2, aspartate transcarbamylase, and dihydroorotase): PMID 38827
- DHODH (dihydroorotate dehydrogenase (quinone)): PMID 38827
- SLC4A1 (solute carrier family 4 member 1 (Diego blood group)): PMID 1378323
- SPTB (spectrin beta, erythrocytic): PMID 19538529, 8102379
- UMPS (uridine monophosphate synthetase): PMID 38827
